PMC3042129__F8
Homo sapiens, Harmonizome dataset PFOCR Pathway Figure Associations 2024

Unified sample preparation protocol for proteomic and genomic profiling of cervical swabs to identify biomarkers for cervical cancer screening (Pathway Figure Optical Character Recognition, )

Study: PMC3042129
Link: https://pfocr.wikipathways.org/figures/PMC3042129__F8.html
Set type: pathway
Association: protein-pathway associations extracted from figures in published literature
Measurement: association by literature curation

Genes (23):
- ACTB (actin beta)
- ANXA1 (annexin A1)
- ANXA2 (annexin A2)
- CASP3 (caspase 3)
- CENPE (centromere protein E)
- DDAH1 (dimethylarginine dimethylaminohydrolase 1)
- EEF1A1 (eukaryotic translation elongation factor 1 alpha 1)
- ENO1 (enolase 1)
- F2RL1 (F2R like trypsin receptor 1)
- KIF23 (kinesin family member 23)
- KRT10 (keratin 10)
- LMNA (lamin A/C)
- MCM2 (minichromosome maintenance complex component 2)
- MMP17 (matrix metallopeptidase 17)
- PCNA (proliferating cell nuclear antigen)
- PSMD14 (proteasome 26S subunit, non-ATPase 14)
- RAD21 (RAD21 cohesin complex component)
- RB1 (RB transcriptional corepressor 1)
- RFC3 (replication factor C subunit 3)
- SERPINA1 (serpin family A member 1)
- SERPINB3 (serpin family B member 3)
- TOP2A (DNA topoisomerase II alpha)
- YWHAE (tyrosine 3-monooxygenase/tryptophan 5-monooxygenase activation protein epsilon)
